Gene list: PMC6109055-41467 2018 5966 MOESM5 ESM.xlsx-Up SIRT6 2-7-Supplementary Data 2 Transcriptional Profiling Of MAPKi In BRAFV600E Melanoma Cells Upregulated Genes In SIRT6 2-7 Cells Vs L-C-B Cells
Species: Homo sapiens
Database: Enrichr library Rummagene signatures
Study: PMC6109055
Set type: gene sets mined from supplementary tables of open-access papers
Resource: https://rummagene.com/

Labelled up (678):
ABCA2, ABHD17A, ACAN, ACHE, ACKR5, ACP4, ACTL10, ACY1, ADAM12, ADAMTS1, ADAMTS14, ADAMTS5, ADCY3, ADRB2, AEBP1, AGAP1, AGMAT, AGRN, AGRP, AHRR, AIFM3, AKR7A2, AKR7A3, AKR7L, ALDH1A3,
ALDH3B1, ALPK3, ANGPTL8, ANKHD1, ANKHD1-EIF4EBP3, ANKLE1, ANKMY1, ANKRD9, ANKS1B, ANTKMT, AOC2, AOC3, APCDD1, ARAP3, ARC, ARHGAP4, ARHGAP45, ARHGAP8, ARMCX1, ARSJ, ARTN, ASS1, AXL, B4GALNT4, BAIAP2L2,
BATF3, BCAN, BCAT1, BCL2A1, BCL2L15, BDNF, BEGAIN, BICDL1, BICRA, BMI1, BORCS8-MEF2B, C1QTNF12, C1QTNF6, C1S, C8orf44-SGK3, CACNA1H, CACNB1, CALCA, CALCR, CAMK2B, CAPN15, CAPN9, CARD10, CASS4, CATSPERZ,
CBLN1, CBY3, CCDC116, CCDC13, CCDC169, CCDC200, CCDC62, CCDC85B, CCDC89, CCN1, CCR10, CCR6, CD27, CDC42EP1, CDH15, CDH23, CDH24, CDH3, CDHR3, CDHR5, CDKL2, CDR2L, CECR2, CELSR1, CFAP100,
CFAP119, CFAP161, CGAS, CHD5, CHRM5, CHRNA10, CHST5, CHST6, CHTF18, CKB, CKMT1A, CKMT1B, CLDN11, CLDND2, CLEC11A, CLEC18A, CLEC18B, CLEC18C, CLEC3B, CMA1, CMTM1, CNIH2, CNPY1, CNTN2, CNTNAP1,
COL13A1, COL19A1, COL25A1, COL26A1, COL4A4, COL9A2, COL9A3, COLQ, COMMD3-BMI1, COMTD1, CORO2B, COXFA4L2, CPED1, CPNE7, CPT1B, CRABP2, CRACR2B, CRIP1, CRIP2, CRLF1, CROCC, CRTC1, CSF1R, CTRC, CTU1,
CYP1B1, CYP26B1, CYP2C18, CYP2D6, CYP2D7, D2HGDH, DAB1, DACT3, DAND5, DBNDD2, DDAH1, DDN, DDX39B, DECR2, DGKH, DHH, DISP3, DKK1, DLGAP3, DLL1, DLX1, DLX2, DLX4, DLX6, DNAAF1,
DNAH11, DNAJC22, DNASE1L2, DNHD1, DNLZ, DRC12, DRD4, DUSP28, DUSP9, DYNLT2B, DYNLT4, DYRK1B, E4F1, EFCC1, ELFN1, ELMO3, EME2, EMILIN2, EN1, ENDOG, EPHA3, EPHA8, EPHX3, EPS8L2, ESRP2,
ESRRB, EVA1B, F10, F12, FAAH, FAM171A1, FAM178B, FAM209A, FAM209B, FAM229A, FAT1, FBLL1, FBLN7, FBN1, FBXL15, FBXL16, FCGRT, FGFR1, FGFRL1, FHDC1, FJX1, FLRT1, FLYWCH1, FNDC7, FOSL1,
FOXF1, FRAS1, FSCN1, FUT1, GAD1, GALR2, GARIN1B, GAS6, GATA6, GBGT1, GCM1, GDPD2, GFRA1, GGA1, GGN, GHRL, GLI1, GLIS2, GLTPD2, GPBAR1, GPC1, GPR135, GPR179, GPR45, GPX1,
GPX2, GRIN2C, GRIN3B, GRTP1, GTF2H2, GTF2H2C, GTF2H2C_2, GZMM, HAAO, HAGHL, HDAC10, HECTD2, HES5, HES7, HGFAC, HHIPL2, HLF, HMCN2, HMGA2, HOXA3, HOXA7, HOXC5, HTR7, HTRA1, HTRA3,
ICAM5, ICOSLG, ID1, ID4, IER5L, IGDCC3, IGFALS, IGFBP2, IGSF9, IL11, IL12RB1, IL4I1, INKA1, IRF7, ITIH2, JAG2, JPH3, KCNC4, KCNG1, KCNIP2, KCNK4, KCNK6, KCNRG, KCNT1, KIAA1549,
KIAA1755, KLF2, KLHL23, KLK13, KREMEN2, LDLRAD2, LDLRAD4, LGSN, LHX2, LILRA1, LILRA2, LILRA3, LILRA4, LILRA6, LILRB1, LILRB2, LILRB5, LIMD2, LOXL2, LOXL4, LPAR2, LPAR3, LPL, LRFN4, LRIT3,
LRP3, LRP4, LRRC55, LRRC56, LRRN2, LSR, LTBP3, LTC4S, MAB21L3, MAMDC4, MAPK11, MAPK12, MAPK13, MAPK15, MATN4, MDK, MEF2B, MEIOC, METRN, MFAP2, MGLL, MMP17, MNMIP1, MOXD1, MPP3,
MRC1, MRPL41, MSANTD1, MSS51, MST1R, MSTN, MTCL2, MTUS2, MUC1, MUC6, MYH15, MYO5C, MZF1, N4BP3, NAAA, NCAM1, NEB, NEIL1, NEK8, NFATC1, NINJ2, NKD1, NKD2, NKPD1, NKX2-2,
NKX2-4, NLGN1, NLGN3, NMB, NME1-NME2, NME2, NME2P1, NME3, NME9, NNAT, NOTCH1, NOTCH3, NOXO1, NPB, NPEPL1, NPPC, NPR1, NPTX2, NPTXR, NPW, NRCAM, NRP2, NRROS, NRTN, NTN1,
NTN3, NTN5, NTRK2, NUDT3, NUTM2A, NUTM2B, NUTM2D, NUTM2E, NUTM2F, NUTM2G, NXPH4, OLFM2, OPLAH, OPRD1, OVCA2, P4HTM, PABPC1, PABPC3, PABPN1, PAM16, PAPLN, PAQR4, PCBP4, PCDH7, PDE2A,
PDE4A, PDE6C, PDF, PER2, PEX5L, PGGHG, PHF21B, PHLDA2, PIDD1, PIGQ, PILRB, PIWIL4, PKD1, PKMYT1, PLCB1, PLEC, PLEKHA4, PLIN4, PLLP, PLSCR3, PLXNB3, PLXND1, PNMA8B, POFUT4, POU3F2,
PPL, PRAM1, PRDM6, PRELID1, PRELID3A, PROCR, PROZ, PRR22, PRR5L, PRR7, PRRT2, PRSS53, PSD, PTCD1, PTCH2, PTGDR2, PTPN6, PTPRCAP, PTPRD, PTPRS, PTRH1, PUSL1, PYGM, RAB5IF, RAP1GAP,
RAPGEF3, RAPSN, RASGEF1C, RASL11A, RASL12, RBPJL, RDH14, RDH5, RELN, RET, REX1BD, RILP, RIN1, RINL, RNF151, RNF207, RNF223, RNF39, RP1L1, RPP21, RPS2, RRM2, RRP12, RSPH4A, RTN4RL1,
RTN4RL2, RXFP3, S1PR5, SAA1, SAA2, SACK1G, SALL4, SCARF2, SCART1, SCG2, SCN1B, SCO2, SCRG1, SCT, SDC1, SEMA4A, SEMA4G, SEPTIN3, SERHL, SERHL2, SERPIND1, SERPINE1, SERTAD4, SEZ6, SFTPA1,
SFTPA2, SGK3, SH2D4A, SH3BP1, SHANK1, SHANK3, SHH, SHISAL1, SKOR1, SLAMF9, SLC13A4, SLC17A9, SLC22A1, SLC22A13, SLC22A14, SLC25A48, SLC26A1, SLC26A7, SLC27A3, SLC35G3, SLC35G4, SLC35G5, SLC35G6, SLC4A11, SLC67A1,
SLC6A13, SLCO1C1, SLIT1, SMAD6, SNAI1, SNAI3, SNORC, SNX20, SOCS2, SOWAHD, SOX15, SOX8, SPDEF, SPNS2, SPOCK1, SPOCK2, SPTBN2, SPTBN5, SRCIN1, SRPK3, SSBP4, SSUH2, ST8SIA5, ST8SIA6, STAC3,
STK32C, STRC, STRCP1, STUB1, SUSD5, SYNDIG1L, SYNE3, SYNPO, SYT14, SYTL1, TAC4, TAS2R10, TAS2R3, TBC1D30, TBXA2R, TBXAS1, TCIRG1, TEDC1, TEDC2, TELO2, TERT, TEX22, TEX29, TFR2, TGFB1,
TGFB1I1, TGFB2, TGM1, TIMM23, TIMM23B, TLCD1, TLE4, TLL2, TM6SF2, TMC4, TMEM106A, TMEM132A, TMEM145, TMEM160, TMEM184A, TMEM240, TMEM38A, TMEM54, TMEM91, TMOD4, TMPRSS9, TNFRSF12A, TNFRSF13C, TNFSF13, TOGARAM2,
TPRN, TRABD, TRAPPC5, TREX2, TRIM17, TRIM46, TRIM47, TRIM66, TRPM4, TSHR, TTC16, TTC9B, TTLL3, TTYH1, TUBA3C, TUBA3D, TUBB2B, TWIST2, TYMP, UBA7, UCHL1, UFSP1, UGT8, UNC5A, UNC5C,
UPK1A, USP50, VCAN, VILL, VSNL1, VWA7, VWCE, WDR90, WFIKKN1, WNT6, XKR5, YDJC, ZBTB20, ZC3H12B, ZDHHC14, ZDHHC22, ZFP92, ZFPM1, ZIC5, ZNF219, ZNF239, ZNF296, ZNF503, ZNF579, ZNF598,
ZNF688, ZNF703, ZNF865
